GO Biological Process Annotations 2025
Organism: Homo sapiens
Source: Harmonizome
curated annotations of genes with biological processes

ASCL1, GRHL2, NFIB (lung epithelial cell differentiation; The process in which a relatively unspecialized cell acquires specialized features of an epithelial cell that contributes to the epithelium of the lung. (Gene Ontology, GO_0060487))
ANK1, CRB2, PDCD6IP, NHERF1, WDR1 (maintenance of apical/basal cell polarity; Retaining the established polarization of a cell along its apical/basal axis. (Gene Ontology, GO_0035090))
INHBA, INHBB (positive regulation of ovulation; Any process that activates or increases the frequency, rate or extent of ovulation, the release of a mature ovum/oocyte from an ovary. (Gene Ontology, GO_0060279))
LHX1 (uterine epithelium development; The progression of an epithelium of the uterus over time from its initial formation to the mature structure. An epithelium is a tissue that covers the internal or external surfaces of an anatomical structure. (Gene Ontology, GO_0035847))
SLC2A4 (white fat cell proliferation)
CD177, ITGAM, ITGB2 (positive regulation of neutrophil degranulation)
IVL (isopeptide cross-linking; The formation of a covalent cross-link between or within peptide chains, where either the amino group or the carboxyl group, or both, are not attached to the alpha carbon. (Gene Ontology, GO_0018262))
APP, GAP43, ROBO1, ROBO2, ROBO3 (axon choice point recognition; The recognition of molecules at a choice point by an axon growth cone; at a choice point the growth cone determines the direction of its future growth. (Gene Ontology, GO_0016198))
ASPN, BCOR (negative regulation of tooth mineralization; Any process that stops, prevents, or reduces the frequency, rate or extent of tooth mineralization, the deposition of calcium salts in tooth structures. (Gene Ontology, GO_0070171))
B4GALT5, B4GALT6, C20orf173, ST3GAL1, ST3GAL2 (ganglioside biosynthetic process via lactosylceramide)
SLC38A2, SLC38A3, SLC38A5 (L-glutamine import across plasma membrane)
HDAC10, HDAC6 (macromolecule deacylation; The removal of an acyl group, any group or radical of the form RCO- where R is an organic group, from a macromolecule. (Gene Ontology, GO_0098732))
WARS1, WARS2 (tryptophanyl-tRNA aminoacylation; The process of coupling tryptophan to tryptophanyl-tRNA, catalyzed by tryptophanyl-tRNA synthetase. In tRNA aminoacylation, the amino acid is first activated by linkage to AMP and then transferred to either the 2'- or the 3'-hydroxyl group of the 3'-adenosine residue of the tRNA. (Gene Ontology, GO_0006436))
NLGN3, PTEN (rhythmic synaptic transmission; Any process involved in the generation of rhythmic, synchronous synaptic inputs in a neural circuit. (Gene Ontology, GO_0060024))
CRLS1, PTPMT1, TAMM41, TPGS1 (cardiolipin biosynthetic process; The chemical reactions and pathways resulting in the formation of cardiolipin, 1,3-bis(3-phosphatidyl)glycerol. (Gene Ontology, GO_0032049))
BMP10, DIPK2A, NDRG4, TGFB2, TGFBR3 (striated muscle cell proliferation; The multiplication or reproduction of striated muscle cells, resulting in the expansion of a cell population. Striated muscles contain fibers that are divided by transverse bands into striations, and cardiac and skeletal muscle are types of striated muscle. (Gene Ontology, GO_0014855))
ACER3 (phytosphingosine metabolic process; The chemical reactions and pathways involving phytosphingosine, (2S,3S,4R)-2-aminooctadecane-1,3,4-triol, a constituent of many plant sphingolipids. (Gene Ontology, GO_0006671))
APOC3, GPLD1, PLIN5, SORL1 (negative regulation of triglyceride catabolic process; Any process that decreases the frequency, rate, or extent of the chemical reactions and pathways resulting in the breakdown of triglyceride. (Gene Ontology, GO_0010897))
CDH17, SLC15A2 (oligopeptide transport; The directed movement of oligopeptides into, out of or within a cell, or between cells, by means of some agent such as a transporter or pore. Oligopeptides are molecules that contain a small number (2 to 20) of amino-acid residues connected by peptide linkages. (Gene Ontology, GO_0006857))
KDF1 (limb epidermis development; The process whose specific outcome is the progression of the epidermis of the limb over time, from its formation to the mature structure. The limb epidermis is the outer epithelial layer of the limb, it is a complex stratified squamous epithelium. (Gene Ontology, GO_0060887))
NFIB, TSKU (anterior commissure morphogenesis; Generation of a long process of a CNS neuron, that carries efferent (outgoing) action potentials from the cell body in one half of the cerebral cortex towards target cells in the contralateral half. This axonal process is a member of those that make up the anterior commissure, a small midline fiber tract that lies at the anterior end of the corpus callosum. (Gene Ontology, GO_0021960))
CENPF, MTPN, TGFB1, TNN (regulation of muscle tissue development; Any process that modulates the frequency, rate or extent of muscle tissue development. (Gene Ontology, GO_1901861))
AGBL1, AGBL4, AGBL5, AGTPBP1, FOLH1 (C-terminal protein deglutamylation; The removal of a C-terminal, gene-encoded glutamate residue from a protein. (Gene Ontology, GO_0035609))
MTHFD1L, ST20-MTHFS (formate metabolic process; The chemical reactions and pathways involving formate, also known as methanoate, the anion HCOO- derived from methanoic (formic) acid. (Gene Ontology, GO_0015942))
LDLR, NR1D1, TREM2 (negative regulation of astrocyte activation)
APP, BDNF, COBL (collateral sprouting; The process in which outgrowths develop from the shafts of existing axons. (Gene Ontology, GO_0048668))
CD200R1, CRH, NLGN1 (regulation of circadian sleep/wake cycle, wakefulness; Any process that modulates the rate, frequency, or extent of the wakeful phase of the circadian sleep/wake cycle. The wakeful phase is the part of the circadian sleep/wake cycle where the organism is not asleep. (Gene Ontology, GO_0010840))
SLC12A2 (regulation of aspartate secretion)
ABAT, ALDH5A1 (gamma-aminobutyric acid catabolic process; The chemical reactions and pathways resulting in the breakdown of gamma-aminobutyric acid (GABA, 4-aminobutyrate), an amino acid which acts as a neurotransmitter in some organisms. (Gene Ontology, GO_0009450))
ST3GAL2 (globoside biosynthetic process; The chemical reactions and pathways resulting in the formation of a ceramide with a core structure of GalNAc-beta-(1->3)-Gal-alpha-(1->4)-Glc(I). (Gene Ontology, GO_0001576))
